Septicemia
Homo sapiens, Harmonizome dataset DisGeNET Gene-Disease Associations

Link: https://www.disgenet.org/browser/0/1/0/C0036690
Set type: disease
Association: gene-disease associations curated from genetic association studies
Measurement: genetic association by data aggregation from genome-wide association and other genetic association studies

Genes (1161):
A2M, AACS, AAK1, ABCB1, ABCC11, ABCC8, ABCF1, ABO, ABRAXAS2, ACAD8, ACAT1, ACCS, ACE, ACE2, ACHE, ACKR1, ACKR2, ACKR3, ACKR5, ACOD1, ACP3, ACR, ACSL1, ACSL4, ACSS2,
ACTA1, ACTB, ADAM10, ADAM15, ADAM17, ADAMTS13, ADAR, ADCY10, ADGRE2, ADIPOQ, ADM, ADM2, ADORA2A, ADORA2B, ADRA1A, ADRA2B, ADRB2, ADRB3, AFP, AGER, AGT, AGTR1, AGTR2, AGTRAP, AHSA1,
AHSG, AIF1, AIMP2, AK3, AKR1B1, AKT1, ALB, ALDH2, ALK, ALOX12, ALOX15, ALPL, AMBP, AMH, AMPD1, ANGPT1, ANGPT2, ANO1, ANP32B, AOAH, APC, APLN, APOA1, APOB, APOC1,
APOH, APOL1, APOM, APRT, AQP1, AQP2, AQP3, AQP4, AQP5, AQP8, AQP9, ARG1, ARHGEF7, ARIH1, ARRB2, ARSA, ASCC1, ASPG, ASS1, ATF3, ATG16L1, ATG5, ATG7, ATP1A3, ATP2A1,
ATP2A2, ATP5F1A, ATXN3, ATXN7, AVP, AZU1, B2M, BAAT, BAX, BBC3, BCAP31, BCAR1, BCHE, BCKDHA, BCL2, BCL2L10, BCL6, BDNF, BECN1, BLVRA, BPI, BPIFA2, BRCA1, BRS3, BTBD8,
BTK, BTLA, BUB1, BYSL, C1QTNF1, C1QTNF3, C3AR1, C5, C5AR1, C5AR2, CADM1, CALCA, CALCRL, CALML3, CALR, CAMK1, CAMKK2, CAMP, CARS1, CASP1, CASP12, CASP3, CASP4, CASP5, CASP8,
CASP9, CAT, CAV1, CBLL2, CBS, CCK, CCL1, CCL2, CCL4, CCN1, CCN2, CCND1, CCR2, CCR5, CD14, CD163, CD177, CD19, CD22, CD24, CD247, CD27, CD274, CD28, CD2AP,
CD300LB, CD300LF, CD34, CD38, CD3D, CD40, CD40LG, CD44, CD46, CD59, CD5L, CD69, CD74, CD80, CD86, CDH5, CDK15, CDK16, CDK9, CDKN1C, CEBPB, CETN1, CETP, CFAP97, CFB,
CFH, CFLAR, CGA, CHI3L1, CHIT1, CHRFAM7A, CHRM3, CHRNA4, CHRNA7, CILK1, CIRBP, CIRSR, CISH, CLDN5, CLEC1B, CLEC4D, CLEC7A, CLOCK, CMTM7, CNR1, CNR2, COL18A1, COLEC11, COMP, CORO1A,
CORO7, COTL1, COX5B, COX8A, CP, CPB1, CPN1, CR1, CRADD, CRBN, CREB1, CREBBP, CRH, CRIP2, CRISPLD2, CRK, CRMP1, CRP, CS, CSE1L, CSF2, CSF3, CSRP2, CSRP3, CST3,
CSTB, CTCF, CTCFL, CTH, CTLA4, CTNND1, CTSB, CTSG, CTSZ, CX3CR1, CXCL1, CXCL10, CXCL12, CXCL2, CXCL8, CXCR1, CXCR2, CXCR4, CXCR6, CYBB, CYP1A2, CYP2C8, CYP4F3, CYTL1, DAPK2,
DCTN4, DDAH1, DDAH2, DDT, DECR1, DEFA1, DEFA1B, DENR, DHCR24, DIO1, DLC1, DLD, DLL1, DNALI1, DNASE1, DNM1L, DNMT1, DPEP1, DPYD, DPYS, DUSP1, DUSP22, DUSP3, DUSP6, DYM,
EBI3, ECI1, EDA, EDIL3, EDN1, EDNRA, EDNRB, EFHD2, EGF, EGLN1, EGR1, EHMT1, EIF2AK2, EIF3B, EIF4EBP1, ELANE, ELAVL2, ELOVL4, ENG, ENTPD1, EPHA2, EPHB2, EPO, ERBB4, ERN1,
ESM1, ESRRB, ETS2, EWSR1, EXTL3, EZH2, F10, F13A1, F2, F2R, F2RL1, F2RL3, F3, F5, F8, F9, FABP3, FABP4, FAM20C, FARP2, FAS, FASLG, FASN, FBXO3, FBXO32,
FCAR, FCGR1A, FCGR2A, FCGR2B, FCGR3A, FCGR3B, FCMR, FCN1, FCN2, FER, FGF21, FGFR1, FH, FLI1, FLII, FLNA, FN1, FOS, FOSB, FOSL2, FOXD3, FOXM1, FOXO1, FOXO3, FOXP3,
FPR1, FPR2, FST, FTH1, FUNDC1, FUT4, FZD4, G6PC3, G6PD, GABPA, GALNS, GAPDH, GAS6, GAST, GATA3, GBP2, GC, GCA, GCG, GDE1, GDF15, GDNF, GEM, GFAP, GH1,
GIP, GIT2, GJA1, GJA4, GJA5, GLP1R, GLRA3, GLRX2, GLUL, GORASP1, GOSR1, GP6, GPR15, GPR151, GPR174, GPR18, GPR42, GPR55, GPRC6A, GPT, GPX3, GPX4, GRAP2, GRIN1, GRIN2A,
GRIN2B, GRK2, GRK5, GRP, GRPR, GSDMD, GSK3B, GSN, GSR, GSTO1, GTF2H1, GZMB, GZMK, H4C1, H4C11, H4C12, H4C13, H4C14, H4C15, H4C16, H4C2, H4C3, H4C4, H4C5, H4C6,
H4C8, H4C9, HABP2, HAMP, HAVCR1, HAVCR2, HCAR2, HCRT, HCST, HDAC2, HDAC4, HDAC5, HDAC6, HDAC8, HDLBP, HEBP1, HIF1A, HIPK2, HLA-B, HLA-DRA, HMGA1, HMGA2, HMGB1, HMGCR, HMOX1,
HOXD13, HP, HPRT1, HPSE, HRG, HSD11B2, HSH2D, HSP90AA1, HSP90B1, HSPA12B, HSPA14, HSPA1A, HSPA1B, HSPA4, HSPA5, HSPB1, HSPD1, HSPE1, IAPP, ICAM1, IDO1, IFI27, IFNA1, IFNA13, IFNA2,
IFNAR1, IFNAR2, IFNB1, IFNG, IFT122, IGF1, IGFBP6, IGFBP7, IL10, IL10RA, IL12RB1, IL13, IL15, IL17A, IL17C, IL17D, IL17RA, IL18, IL18RAP, IL19, IL1A, IL1B, IL1R2, IL1RN, IL2,
IL21, IL22, IL22RA2, IL23A, IL23R, IL24, IL26, IL27, IL2RA, IL3, IL31, IL32, IL33, IL34, IL36A, IL37, IL38, IL3RA, IL4, IL5, IL6, IL6ST, IL7, IL7R, IL9,
IPMK, IRAK1, IRAK3, IRAK4, IREB2, IRF1, IRF3, IRF6, IRGM, ISG20, ISYNA1, ITGA2B, ITGA3, ITGAL, ITGAM, ITGAX, ITGB1, ITGB2, ITGB3, ITGB4, ITGB5, ITPR3, ITSN1, JAG1, JAK2,
JAM3, JUN, JUNB, JUND, KAT5, KAT8, KCNJ5, KCNJ8, KCNMA1, KDM5A, KDM6B, KDR, KEAP1, KHDRBS1, KIR3DL1, KIR3DS1, KL, KLF2, KLF4, KLKB1, KLRC1, KNG1, KPNA1, KRT18, LAG3,
LAMC2, LAMP1, LAT2, LBP, LCN2, LDLR, LEP, LGALS3, LGR5, LGR6, LILRA6, LILRB2, LILRB3, LIPE, LOC102724560, LOC102725035, LPA, LPAR2, LPAR3, LRPAP1, LRPPRC, LRRK2, LTA, LTF, LY6E,
LY96, LYZ, MAGEC3, MAP1LC3B, MAP2K3, MAP3K14, MAP3K8, MAPK1, MAPK14, MAPK3, MAPK8, MAPKAP1, MAPKAPK5, MARCHF10, MARCKSL1, MARCO, MARK2, MAS1, MASP1, MASP2, MAT1A, MB, MBD2, MBL2, MBTPS1,
MC1R, MCEMP1, MCL1, MDK, MDM2, MEFV, MFAP1, MFGE8, MFN2, MFSD2A, MGLL, MICU1, MIEF1, MIF, MINDY4, MMEL1, MMP1, MMP13, MMP14, MMP16, MMP2, MMP3, MMP8, MMP9, MOK,
MPHOSPH6, MPO, MPST, MPZ, MRC1, MRGPRX1, MRGPRX3, MRGPRX4, MSC, MSMB, MSN, MST1, MT-CO1, MT-CO2, MT2A, MTA3, MTFMT, MTHFR, MTOR, MTTP, MUC2, MUL1, MYC, MYD88, MYDGF,
MYLK, MYLK3, NAAA, NAMPT, NAPRT, NBEAL2, NCAM1, NCF1, NDUFA2, NDUFS3, NDUFS7, NEDD4, NELFE, NFATC3, NFE2, NFE2L2, NFKB1, NHS, NID1, NLRC4, NLRP1, NLRP3, NLRX1, NMI, NOD1,
NOD2, NOS1, NOS2, NOS3, NOTCH1, NOX1, NOX4, NPHS1, NPPB, NPPC, NPR3, NQO1, NR1H3, NR1H4, NR1I2, NR1I3, NR3C1, NR3C2, NR4A1, NR4A2, NRG1, NRK, NRP1, NT5E, NTN1,
NTS, NUP62, OCLN, OLFM4, OPN1LW, OR10A4, OR2AG1, ORM1, OXER1, P2RX1, P2RX2, P2RX3, P2RX4, P2RX5, P2RX6, P2RX7, P2RY1, P2RY11, P2RY2, PADI4, PAEP, PAGR1, PANX1, PARK7, PARP1,
PAWR, PBK, PBX3, PC, PCSK1, PCSK7, PCSK9, PDCD1, PDCD1LG2, PDCD4, PDE4B, PDE4D, PDPN, PENK, PF4, PFKFB3, PICK1, PIK3CA, PIK3CB, PIK3CD, PIK3CG, PIN1, PINK1, PITX3, PKD1,
PKM, PLA2G10, PLA2G15, PLA2G1B, PLA2G2A, PLA2G4A, PLA2G6, PLA2G7, PLAC8, PLAT, PLAU, PLAUR, PLB1, PLCG1, PLD1, PLEKHO1, PLG, PLTP, PLXNB1, PNOC, PNPLA2, POLDIP2, POMC, PON1, POR,
POU2F1, PPAN, PPAN-P2RY11, PPARA, PPARD, PPARG, PPARGC1A, PPIA, PPIG, PPM1D, PPP1R14A, PPP1R1A, PPP6R2, PPP6R3, PRDM1, PRDX1, PRDX2, PRDX3, PRF1, PRG4, PRH1, PRH2, PRKAA1, PRKAA2, PRKAB1,
PRKACG, PRKCA, PRKCB, PRKCD, PRKN, PROC, PROCR, PROM1, PROS1, PRPH2, PRRT2, PSAP, PSMD10, PSME3, PSPH, PSPN, PTEN, PTGR2, PTGS2, PTH, PTK2B, PTMA, PTPA, PTPN1, PTPN11,
PTPRC, PTX3, PUF60, PVR, QPCT, RAB11A, RAB1A, RAC1, RAG1, RALBP1, RAMP1, RAMP2, RASGRP1, RBP4, RCAN1, REG1A, REL, RELA, RELB, REN, RETN, RFC1, RIDA, RIPK1, RIPK3,
RMDN1, RMDN2, RMDN3, RNASE1, RNF19A, ROS1, RPL17, RPL17-C18orf32, RPL4, RPL9, RPS6KA3, RPS6KB1, RPTOR, RRBP1, RRS1, RTL1, RYR1, RYR2, S100A1, S100A12, S100A8, S100A9, S100B, S1PR1, S1PR2,
S1PR3, SAA1, SAA2, SARM1, SCG2, SCGB1A1, SCN10A, SCN1A, SDC1, SDF4, SDS, SEA, SELE, SELENOP, SELENOS, SELL, SELP, SEMA6A, SENP1, SENP6, SEPTIN1, SERPINA1, SERPINC1, SERPINE1, SERPINF1,
SERPING1, SETBP1, SETD2, SETMAR, SFRP1, SFTPA1, SFTPA2, SFTPB, SFTPD, SGMS2, SGSM3, SH3BP4, SIGLEC9, SIGMAR1, SIRT1, SIRT2, SIRT3, SIRT5, SIRT6, SLBP, SLC15A1, SLC16A10, SLC16A2, SLC18B1, SLC22A1,
SLC25A10, SLC25A37, SLC26A3, SLC2A1, SLC2A4, SLC39A14, SLC39A8, SLC52A2, SLC5A1, SLC5A2, SLC5A4, SLC7A2, SLC9A6, SLPI, SMAD2, SMAD3, SMC4, SMOX, SMPD1, SMS, SNCA, SOAT1, SOCS1, SOCS3, SOD2,
SOST, SOX10, SPATA2, SPATS2L, SPHK1, SPN, SPOCK1, SPP1, SPTLC3, SQSTM1, SSRP1, SST, SSTR1, SSTR4, STAB1, STAM2, STAT3, STING1, STK38, STXBP3, SUFU, SULF1, SULT1E1, SUMF2, SYBU,
SYNCRIP, SYP, SYS1, SYT1, SYVN1, TAC1, TACR1, TAGAP, TAPBP, TAT, TAX1BP3, TBPL1, TCF21, TCHP, TEAD4, TEK, TENT5C, TERF2, TERT, TFAM, TFDP1, TFPI, TFPI2, TFRC, TGFB1,
TGFBI, TGFBR2, TH, THBD, THBS1, THPO, TICAM1, TIMD4, TIMP1, TIMP2, TINAGL1, TIPE1, TIRAP, TLK1, TLR1, TLR2, TLR3, TLR4, TLR5, TLR6, TLR7, TLR8, TLR9, TLX2, TM7SF2,
TMED5, TMPRSS11D, TMSB4X, TNC, TNF, TNFAIP8, TNFRSF11A, TNFRSF11B, TNFRSF12A, TNFRSF13B, TNFRSF13C, TNFRSF1A, TNFRSF6B, TNFSF10, TNFSF13, TNFSF13B, TNIP3, TNK1, TNNI3, TNPO1, TOLLIP, TOP1, TOP2A, TP53, TRAF3IP2,
TRAF6, TREM1, TREML1, TRIM22, TRIM69, TRPM2, TRPM4, TRPM7, TRPV1, TRPV4, TRPV5, TSC2, TSC22D3, TSLP, TSPO, TST, TUG1, TXN, TXNIP, TYK2, UBA1, UBAC1, UCHL1, UCP1, UCP2,
UGT1A1, ULK1, UPP1, UQCRFS1, UROD, UTRN, UVRAG, VCAM1, VDR, VEGFA, VIM, VIP, VLDLR, VOPP1, VPS51, VTN, VWF, WASL, WDR26, WNK1, WNT5A, XBP1, XIAP, XPO1, XPR1,
XRN1, YBX1, YWHAZ, YY1, ZAP70, ZC3H12A, ZDHHC6, ZFP36, ZGLP1, ZNF580, ZNFX1
